# GO0015012 heparan sulfate proteoglycan biosynthetic process

Organism: Homo sapiens
Source: miEAA, miRWalk GO mature

microRNAs (21):
- hsa-miR-375-3p
- hsa-miR-30b-5p
- hsa-miR-335-5p
- hsa-miR-125b-5p
- hsa-miR-500a-5p
- hsa-miR-296-3p
- hsa-let-7e-5p
- hsa-miR-26b-5p
- hsa-miR-34a-5p
- hsa-miR-215-5p
- hsa-miR-331-3p
- hsa-miR-10a-5p
- hsa-miR-99a-5p
- hsa-miR-218-5p
- hsa-miR-92a-3p
- hsa-miR-10b-5p
- hsa-miR-192-5p
- hsa-miR-320a-3p
- hsa-miR-484
- hsa-miR-21-5p
- hsa-miR-193b-3p
